Organism: Danio rerio
Source: FishEnrichr library GO Molecular Function 2018
Set type: genes annotated to a Gene Ontology molecular function

Genes (55):
- gdf10b (growth differentiation factor 10b)
- inhbaa (inhibin subunit beta Aa)
- tgfb1b (transforming growth factor, beta 1b)
- gh1 (growth hormone 1)
- LOC101885590 (bone morphogenetic protein 7)
- mstna (myostatin a)
- bmp10 (bone morphogenetic protein 10)
- tgfb2 (transforming growth factor, beta 2)
- ifnphi4 (interferon phi 4)
- gdf5 (growth differentiation factor 5)
- tgfb1a (transforming growth factor, beta 1a)
- il6st (interleukin 6 cytokine family signal transduce)
- bmp4 (bone morphogenetic protein 4)
- ndr1 (nodal-related 1)
- gdf2 (growth differentiation factor 2)
- cntf (ciliary neurotrophic factor)
- inhbab (inhibin subunit beta Ab)
- gdf6b (growth differentiation factor 6b)
- gdf9 (growth differentiation factor 9)
- vegfc (vascular endothelial growth factor c)
- lft1 (lefty1)
- bmp7b (bone morphogenetic protein 7b)
- tgfb3 (transforming growth factor, beta 3)
- spaw (southpaw)
- gdf10a (growth differentiation factor 10a)
- bmp3 (bone morphogenetic protein 3)
- LOC100332902
- gdf7 (growth differentiation factor 7)
- smtlb (somatolactin beta)
- bmp7a (bone morphogenetic protein 7a)
- bmp2b (bone morphogenetic protein 2b)
- bmp16 (bone morphogenetic protein 16)
- bmp15 (bone morphogenetic protein 15)
- gdf11 (growth differentiation factor 11)
- lft2 (lefty2)
- bmp8a (bone morphogenetic protein 8a)
- m17 (IL-6 subfamily cytokine M17)
- gdf6a (growth differentiation factor 6a)
- gdf3 (growth differentiation factor 3)
- epob (erythropoietin b)
- LOC100329520 (inhibin beta B chain)
- admp (anti-dorsalizing morphogenic protein)
- csf3b (colony stimulating factor 3 (granulocyte) b)
- smtla (somatolactin alpha)
- inhbb (inhibin subunit beta B)
- bmp6 (bone morphogenetic protein 6)
- ndr2 (nodal-related 2)
- csf3a (colony stimulating factor 3 (granulocyte) a)
- inha (inhibin subunit alpha)
- mstnb (myostatin b)
- tgfb5 (transforming growth factor, beta 5)
- ifnphi1 (interferon phi 1)
- epoa (erythropoietin a)
- bmp2a (bone morphogenetic protein 2a)
- bmp5 (bone morphogenetic protein 5)

Gene list: cytokine receptor binding (GO:0005126)
